Set: PMC9843270-mmc2.xlsx-DEGs Of Three subtypes-The DEGs Of TP53 Type TP53
Species: Homo sapiens
Database: Enrichr library Rummagene transcription factors
Study: PMC9843270
Set type: gene sets mined from supplementary tables of open-access papers
Resource: https://rummagene.com/

Genes (84):
- ABCA8 (ATP binding cassette subfamily A member 8)
- ADAM12 (ADAM metallopeptidase domain 12)
- ADAMTS12 (ADAM metallopeptidase with thrombospondin type 1 motif 12)
- ADAMTSL3 (ADAMTS like 3)
- AGTR1 (angiotensin II receptor type 1)
- ANKRD35 (ankyrin repeat domain 35)
- ASCL2 (achaete-scute family bHLH transcription factor 2)
- C1QTNF7 (C1q and TNF related 7)
- C7 (complement C7)
- CARTPT (CART prepropeptide)
- CD36 (CD36 molecule (CD36 blood group))
- CDH19 (cadherin 19)
- CDO1 (cysteine dioxygenase type 1)
- CHRDL1 (chordin like 1)
- CHRM2 (cholinergic receptor muscarinic 2)
- CLDN6 (claudin 6)
- CNTN1 (contactin 1)
- COL10A1 (collagen type X alpha 1 chain)
- CRYAB (crystallin alpha B)
- CTHRC1 (collagen triple helix repeat containing 1)
- DDIAS (DNA damage induced apoptosis suppressor)
- DKK1 (dickkopf Wnt signaling pathway inhibitor 1)
- F5 (coagulation factor V)
- FABP4 (fatty acid binding protein 4)
- FAP (fibroblast activation protein alpha)
- FNDC1 (fibronectin type III domain containing 1)
- FOXS1 (forkhead box S1)
- FRRS1L (ferric chelate reductase 1 like)
- GFRA1 (GDNF family receptor alpha 1)
- GHR (growth hormone receptor)
- GNGT1 (G protein subunit gamma transducin 1)
- HOXA13 (homeobox A13)
- IGFBP1 (insulin like growth factor binding protein 1)
- INHBA (inhibin subunit beta A)
- KCNA5 (potassium voltage-gated channel subfamily A member 5)
- KCNB1 (potassium voltage-gated channel subfamily B member 1)
- KCNK3 (potassium two pore domain channel subfamily K member 3)
- KIF15 (kinesin family member 15)
- KIT (KIT proto-oncogene, receptor tyrosine kinase)
- LGI4 (leucine rich repeat LGI family member 4)
- LMOD1 (leiomodin 1)
- MAGEA1 (MAGE family member A1)
- MAGEA10 (MAGE family member A10)
- MAGEA11 (MAGE family member A11)
- MAGEA12 (MAGE family member A12)
- MAGEA2 (MAGE family member A2)
- MAGEA2B (MAGE family member A2B)
- MAGEA3 (MAGE family member A3)
- MAGEA4 (MAGE family member A4)
- MAGEA6 (MAGE family member A6)
- MAGEA8 (MAGE family member A8)
- MAGEA9 (MAGE family member A9)
- MAGEA9B (MAGE family member A9B)
- MATN3 (matrilin 3)
- MFAP2 (microfibril associated protein 2)
- MMP11 (matrix metallopeptidase 11)
- MMP12 (matrix metallopeptidase 12)
- MMRN1 (multimerin 1)
- MUC13 (mucin 13, cell surface associated)
- NAP1L2 (nucleosome assembly protein 1 like 2)
- NFE2L3 (NFE2 like bZIP transcription factor 3)
- NPTX1 (neuronal pentraxin 1)
- PCOLCE2 (procollagen C-endopeptidase enhancer 2)
- PLCXD3 (phosphatidylinositol specific phospholipase C X domain containing 3)
- PLN (phospholamban)
- PPP1R1A (protein phosphatase 1 regulatory inhibitor subunit 1A)
- PROC (protein C, inactivator of coagulation factors Va and VIIIa)
- RAD54L (RAD54 like)
- RDH12 (retinol dehydrogenase 12)
- RNF150 (ring finger protein 150)
- SCUBE2 (signal peptide, CUB domain and EGF like domain containing 2)
- SFRP1 (secreted frizzled related protein 1)
- SFRP4 (secreted frizzled related protein 4)
- SLC17A9 (solute carrier family 17 member 9)
- SPC25 (SPC25 component of NDC80 kinetochore complex)
- SSBP2 (single stranded DNA binding protein 2)
- STIL (STIL centriolar assembly protein)
- STMN2 (stathmin 2)
- TAFA4 (TAFA chemokine like family member 4)
- TMEM100 (transmembrane protein 100)
- TMOD1 (tropomodulin 1)
- TRIM15 (tripartite motif containing 15)
- UBE2QL1 (ubiquitin conjugating enzyme E2 QL1)
- UHRF1 (ubiquitin like with PHD and ring finger domains 1)
